Curated Gene Ontology annotations of one organism
Evidence codes: ISS sequence or structural similarity

mitochondrial inner membrane (cellular component, GO:0005743)
- MT-CYB (Cytochrome b): located in, ISS

Organism: Rhinolophus pusillus blythi
